microRNA set: ZBTB26
Species: Homo sapiens
Database: miEAA, miRTarBase mature

microRNAs (8):
hsa-miR-139-5p hsa-miR-141-5p hsa-miR-4691-5p hsa-miR-5193 hsa-miR-548c-3p hsa-miR-660-3p hsa-miR-6749-3p hsa-miR-6792-3p
